Disease: Peters anomaly
Species: Homo sapiens
Database: GenCC gene-disease validity submissions
Identifier: MONDO:0011414

Genes (5):
- CYP1B1 (cytochrome P450 family 1 subfamily B member 1): supportive (autosomal dominant, Orphanet) PMID:11403040 PMID:15621878
- FOXC1 (forkhead box C1): supportive (autosomal dominant, Orphanet) PMID:9620769 PMID:11170889
- FOXE3 (forkhead box E3): supportive (autosomal dominant, Orphanet) PMID:27218149
- PAX6 (paired box 6): strong (autosomal dominant, Labcorp Genetics (formerly Invitae)) PMID:1684639 PMID:8162071; supportive (autosomal dominant, Orphanet) PMID:8162071 PMID:10441571; definitive (autosomal dominant, G2P)
- PITX2 (paired like homeodomain 2): limited (autosomal dominant, Labcorp Genetics (formerly Invitae)) PMID:10051017 PMID:14985297
